Organism: Macaca mulatta
Source: Gene Ontology annotations
Aspect: cellular component
Evidence codes: IBA biological aspect of ancestor; IEA electronic annotation

Genes annotated directly (1):
- SNRPC (small nuclear ribonucleoprotein polypeptide C): part of, IEA

Genes annotated directly: part of, IBA (4):
PRPF39 SNRPD1 SNRPD3 U2AF2

GO term: commitment complex
A spliceosomal complex that is formed by association of the U1 snRNP with the 5' splice site of an unspliced intron in an RNA transcript.
Identifier: GO:0000243
Parent terms: is a U2-type spliceosomal complex
